# Y-linked spermatogenic failure 2

Organism: Caenorhabditis elegans
Source: Alliance of Genome Resources disease annotations
Evidence codes: IEA electronic annotation

A spermatogenic failure that is characterized by nonobstroctive azoospermia or oligozoospermia that has material basis in interstitial deletions on the Yq11.221 chromosomal region.

Associated genes (1):
- T24B8.7 (UBA domain-containing protein): implicated via orthology, IEA based on USP9Y (Hsa)

Identifier: DOID:0070187
Synonyms: HYPOSPERMATOGENESIS, NONOBSTRUCTIVE, Y-LINKED; nonobstructive azoospermia, Y-linked; nonobstructive spermatogenic failure, Y-linked; SPGFY2; Y-linked nonobstructive oligospermia; Y-linked nonobstructive oligozoospermia
Parent terms: is a Y-linked monogenic disease; is a spermatogenic failure
